mmu-miR-744-3p
Mus musculus, DIANA-TarBase v9

Targets supported by HITS-CLIP (106):
Dync1h1 Fkbp3 Parm1 Hnrnpul2 Rfc1 Sorbs2 Dync1li1 Mast2 Zbtb44 Mms19 Fbxo10 Gm21981 Ifngr1 Pnisr Fry Pygo2 Lin7c Lamb2 Ssh2 Cluh Rnaseh2b Dst H3c14 Elp1 Flnc
Ncor2 Sbno1 Ranbp2 Pspc1 Champ1 Tdrd7 Ubac1 Nemf Mdh1 Me3 Tars1 Ccdc28a Wdr26 Ptpa Abcb10 Plec Ctns Arl6ip5 Nr6a1 Stk39 Ddx3y Col3a1 Hnrnpa3 Coq6 Tln1
Smdt1 Myh14 Ankrd17 Zfp276 Ppfia1 Ndufa8 Chmp5 Nop58 Leng1 Grn Ctr9 Pfkl Kcnq1 Fundc2 Gbf1 Cab39 Cyb5r3 Fxyd1 Ctnna1 Bltp2 Hif1an Gm28635 Ecpas Aco1 Zfp251
Acaca Speg Dhx36 Prkce Pakap Srsf6 Ip6k1 Chka Vps37b Lims1 Ndrg3 Dars1 Aifm1 Myh7 Zmiz1 Bckdhb Gba2 Plagl2 Pdk4 Tpp2 Zfr Ttn Jun Tnpo3 Anp32b
Eng Rela Ppp2ca Ufl1 Irf2bpl Ctnnd1

Targets supported by qCLASH (1):
- Fmr1 (fragile X messenger ribonucleoprotein 1)
